microRNA set: oxytocin receptor activity (GO:0004990)
Species: Homo sapiens
Database: miEAA, GO Annotations indirect mature

microRNAs (6):
hsa-miR-1-3p, hsa-miR-21-5p, hsa-miR-451a, hsa-miR-574-5p, hsa-miR-6818-5p, hsa-miR-6867-5p
